Gene set: sialyltransferase activity
Species: Homo sapiens
Database: Harmonizome dataset GO Molecular Function Annotations 2023
Description: Catalysis of the transfer of sialic acid to an acceptor molecule, typically the terminal portions of the sialylated glycolipids (gangliosides) or to the N- or O-linked sugar chains of glycoproteins. (Gene Ontology, GO_0008373)
Link: http://amigo.geneontology.org/amigo/term/GO:0008373
Set type: molecular function
Association: gene-molecular function associations from curated gene annotations
Measurement: association by literature curation

Genes (21):
- C20orf173 (chromosome 20 open reading frame 173)
- ST3GAL1 (ST3 beta-galactoside alpha-2,3-sialyltransferase 1)
- ST3GAL2 (ST3 beta-galactoside alpha-2,3-sialyltransferase 2)
- ST3GAL3 (ST3 beta-galactoside alpha-2,3-sialyltransferase 3)
- ST3GAL4 (ST3 beta-galactoside alpha-2,3-sialyltransferase 4)
- ST3GAL5 (ST3 beta-galactoside alpha-2,3-sialyltransferase 5)
- ST3GAL6 (ST3 beta-galactoside alpha-2,3-sialyltransferase 6)
- ST6GAL1 (ST6 beta-galactoside alpha-2,6-sialyltransferase 1)
- ST6GAL2 (ST6 beta-galactoside alpha-2,6-sialyltransferase 2)
- ST6GALNAC1 (ST6 N-acetylgalactosaminide alpha-2,6-sialyltransferase 1)
- ST6GALNAC2 (ST6 N-acetylgalactosaminide alpha-2,6-sialyltransferase 2)
- ST6GALNAC3 (ST6 N-acetylgalactosaminide alpha-2,6-sialyltransferase 3)
- ST6GALNAC4 (ST6 N-acetylgalactosaminide alpha-2,6-sialyltransferase 4)
- ST6GALNAC5 (ST6 N-acetylgalactosaminide alpha-2,6-sialyltransferase 5)
- ST6GALNAC6 (ST6 N-acetylgalactosaminide alpha-2,6-sialyltransferase 6)
- ST8SIA1 (ST8 alpha-N-acetyl-neuraminide alpha-2,8-sialyltransferase 1)
- ST8SIA2 (ST8 alpha-N-acetyl-neuraminide alpha-2,8-sialyltransferase 2)
- ST8SIA3 (ST8 alpha-N-acetyl-neuraminide alpha-2,8-sialyltransferase 3)
- ST8SIA4 (ST8 alpha-N-acetyl-neuraminide alpha-2,8-sialyltransferase 4)
- ST8SIA5 (ST8 alpha-N-acetyl-neuraminide alpha-2,8-sialyltransferase 5)
- ST8SIA6 (ST8 alpha-N-acetyl-neuraminide alpha-2,8-sialyltransferase 6)
